Relations of Homo sapiens MIRLET7I in curated interaction databases, through Pathway Commons

MIRLET7I interacts with AGO2 (BioGRID) [PMID 24326307]; AIMP1 (BioGRID) [PMID 28431233]; AIMP2 (BioGRID) [PMID 28431233]; APOBEC3B (BioGRID) [PMID 28431233]; AQR (BioGRID) [PMID 28431233]; ATF1 (BioGRID) [PMID 28431233]; ATXN2L (BioGRID) [PMID 28431233]; C1QBP (BioGRID) [PMID 28431233]; CDC5L (BioGRID) [PMID 28431233]; CELF1 (BioGRID) [PMID 28431233]; CELF2 (BioGRID) [PMID 28431233]; CHERP (BioGRID) [PMID 28431233]; CPSF1 (BioGRID) [PMID 28431233]; CRTAP (BioGRID) [PMID 28431233]; CSTF1 (BioGRID) [PMID 28431233]; CSTF3 (BioGRID) [PMID 28431233]; DARS1 (BioGRID) [PMID 28431233]; DDX1 (BioGRID) [PMID 28431233]; DDX21 (BioGRID) [PMID 28431233]; DDX23 (BioGRID) [PMID 28431233]; DDX3X (BioGRID) [PMID 28431233]; DHX36 (BioGRID) [PMID 28431233]; DHX37 (BioGRID) [PMID 28431233]; EIF2AK2 (BioGRID) [PMID 28431233]; ELAVL1 (BioGRID) [PMID 24326307].
MIRLET7I interacts with EPRS1 (BioGRID) [PMID 28431233]; ERAL1 (BioGRID) [PMID 28431233]; ESRP1 (BioGRID) [PMID 28431233]; FAM98A (BioGRID) [PMID 28431233]; FIP1L1 (BioGRID) [PMID 28431233]; FUS (BioGRID) [PMID 28431233]; G3BP2 (BioGRID) [PMID 28431233]; GRSF1 (BioGRID) [PMID 28431233]; HARS2 (BioGRID) [PMID 28431233]; HNRNPA0 (BioGRID) [PMID 28431233]; HNRNPA1 (BioGRID) [PMID 28431233]; HNRNPA2B1 (BioGRID) [PMID 28431233]; HNRNPA3 (BioGRID) [PMID 28431233]; HNRNPF (BioGRID) [PMID 28431233]; HNRNPH1 (BioGRID) [PMID 28431233]; HNRNPH2 (BioGRID) [PMID 28431233]; HNRNPH3 (BioGRID) [PMID 28431233]; HNRNPK (BioGRID) [PMID 28431233]; HNRNPL (BioGRID) [PMID 28431233]; HNRNPM (BioGRID) [PMID 28431233]; HNRNPR (BioGRID) [PMID 28431233]; IARS1 (BioGRID) [PMID 28431233]; IGF2BP1 (BioGRID) [PMID 28431233]; IGF2BP2 (BioGRID) [PMID 28431233]; IGF2BP3 (BioGRID) [PMID 28431233].
MIRLET7I interacts with KARS1 (BioGRID) [PMID 28431233]; KNOP1 (BioGRID) [PMID 28431233]; LARP7 (BioGRID) [PMID 28431233]; LARS1 (BioGRID) [PMID 28431233]; LIN28A (BioGRID) [PMID 28431233]; LIN28B (BioGRID) [PMID 28431233]; LRPPRC (BioGRID) [PMID 28431233]; MARS1 (BioGRID) [PMID 28431233]; MATR3 (BioGRID) [PMID 28431233]; MSI1 (BioGRID) [PMID 28431233]; MSI2 (BioGRID) [PMID 28431233]; MYEF2 (BioGRID) [PMID 28431233]; NOL6 (BioGRID) [PMID 28431233]; NONO (BioGRID) [PMID 28431233]; NUDT16L1 (BioGRID) [PMID 28431233]; NUDT21 (BioGRID) [PMID 28431233]; NUFIP2 (BioGRID) [PMID 28431233]; P3H1 (BioGRID) [PMID 28431233]; PAXBP1 (BioGRID) [PMID 28431233]; PDCD11 (BioGRID) [PMID 28431233]; PLOD1 (BioGRID) [PMID 28431233]; PLRG1 (BioGRID) [PMID 28431233]; PTBP1 (BioGRID) [PMID 28431233]; PUF60 (BioGRID) [PMID 28431233]; PUM1 (BioGRID) [PMID 28431233].
MIRLET7I interacts with PURA (BioGRID) [PMID 28431233]; PURB (BioGRID) [PMID 28431233]; QARS1 (BioGRID) [PMID 28431233]; RARS1 (BioGRID) [PMID 28431233]; RBFOX2 (BioGRID) [PMID 28431233]; RBM10 (BioGRID) [PMID 28431233]; RBM14 (BioGRID) [PMID 28431233]; RBM14-RBM4 (BioGRID) [PMID 28431233]; RBM17 (BioGRID) [PMID 28431233]; RBM4 (BioGRID) [PMID 28431233]; RBM4B (BioGRID) [PMID 28431233]; RBM5 (BioGRID) [PMID 28431233]; RTCA (BioGRID) [PMID 28431233]; RTCB (BioGRID) [PMID 28431233]; SF3A1 (BioGRID) [PMID 28431233]; SF3A3 (BioGRID) [PMID 28431233]; SF3B1 (BioGRID) [PMID 28431233]; SF3B2 (BioGRID) [PMID 28431233]; SF3B3 (BioGRID) [PMID 28431233]; SF3B4 (BioGRID) [PMID 28431233]; SFPQ (BioGRID) [PMID 28431233]; SPOUT1 (BioGRID) [PMID 28431233]; SUGP2 (BioGRID) [PMID 28431233]; SYMPK (BioGRID) [PMID 28431233]; SYNCRIP (BioGRID) [PMID 28431233].
MIRLET7I interacts with TAF15 (BioGRID) [PMID 28431233]; TRA2A (BioGRID) [PMID 28431233]; TRA2B (BioGRID) [PMID 28431233]; TUT4 (BioGRID) [PMID 28431233]; TUT7 (BioGRID) [PMID 28431233]; U2SURP (BioGRID) [PMID 28431233]; UPF1 (BioGRID) [PMID 28431233]; UTP20 (BioGRID) [PMID 28431233]; XAB2 (BioGRID) [PMID 28431233]; YBX1 (BioGRID) [PMID 28431233]; YBX2 (BioGRID) [PMID 28431233]; YBX3 (BioGRID) [PMID 28431233]; ZFR (BioGRID) [PMID 28431233]; ZNF106 (BioGRID) [PMID 28431233]; ZNF346 (BioGRID) [PMID 28431233].